GO term: metaphase/anaphase transition of mitotic cell cycle
Species: Bos taurus
Database: Gene Ontology annotations
Description: The cell cycle process in which a cell progresses from metaphase to anaphase during mitosis, triggered by the activation of the anaphase promoting complex by Cdc20/Sleepy homolog which results in the degradation of Securin.
Identifier: GO:0007091
Synonyms: metaphase/anaphase transition by anaphase-promoting complex-dependent proteasomal ubiquitin-dependent protein catabolic process; mitotic metaphase/anaphase transition
Parent terms: is a mitotic cell cycle phase transition; is a metaphase/anaphase transition of cell cycle
Aspect: biological process
Evidence codes: IBA biological aspect of ancestor

Genes annotated directly (2):
- ANAPC2 (anaphase promoting complex subunit 2): involved in, IBA
- CDC27 (cell division cycle 27): involved in, IBA
